Hypoplasia of the ciliary body
Homo sapiens, Human Phenotype Ontology gene annotations

Underdevelopment of the ciliary body.

Identifier: HP:0007774
Parent terms: is a Aplasia/Hypoplasia affecting the uvea; is a Abnormal ciliary body morphology

Genes with this phenotype in their diseases (1):
- LAMB2 (laminin subunit beta 2): Pierson syndrome (OMIM:609049)
